GO0008016 regulation of heart contraction
Rattus norvegicus, miEAA, miRWalk GO mature

microRNAs (3):
- rno-miR-27a-3p
- rno-let-7d-5p
- rno-miR-1-3p
